# MP:0003786 premature aging

Organism: Mus musculus
Source: Enrichr library MGI Mammalian Phenotype 2017
Set type: genes associated with a phenotype

Genes (25):
Anp32b, Bmal1, Bub1b, Cdc14b, Cisd2, Efemp1, Ercc1, Ercc2, Fshr, Hells, Kl, Lmna, Atr, Polg, Pthlh, Rassf9, Rbm38, Sirt6, Sirt7, Sqstm1, Stag1, Timm23, TP63, Trp53, Zmpste24
